# CREB3L1 (cAMP responsive element binding protein 3 like 1)

Organism: Homo sapiens
Source: ChEA3 tissue library, other lower GI
Content: genes co-expressed with the factor in samples of this tissue

Co-expressed genes (300):
DUOXA1, WFS1, ADAMTS8, NALF2, GNG11, WHRN, TMED3, CYB5A, ATP6V0E2, CST1, ZSWIM4, HLA-DOB, FOLR1, GMPR, NDUFC2, ASRGL1, CSRP2, ALDH3B2, SLC7A4, TMSB10, OCIAD2, COA8, DLX5, PEBP4, CITED4,
ATP6V1G1, NPDC1, MSX1, DCXR, FAM120B, RNASET2, WFDC2, TLCD1, LARGE2, KRTCAP3, SLC25A38, SMIM22, ANKRD35, TM7SF2, SOX7, ARSA, SCGB1D2, DUOX1, CRACR2B, NSDHL, ARRDC1, LCN12, TMEM141, BSCL2, SLC25A48,
BAIAP2, SH3GLB2, RNF208, TSTD1, TPD52L1, SLC25A1, PLA2G4F, RNF183, CBR3, WIPI1, PGAP6, ARL4D, ENDOG, NME4, CES4A, FAM174B, ZNF528, ZNF787, NHERF2, COX17, TSC2, CKB, TESMIN, PLPP2, GIPC1,
C1orf122, ECHS1, GATA2, FXYD4, GOLGA2, THAP4, HS6ST1, TUBB4B, C19orf53, BRF1, PIR, ZDHHC12, PHLDA3, FAM234A, ERLEC1, CDK16, HMGB3, ABCG1, SDF2L1, ANKRD54, CRIP2, PRR7, PYCR1, ALPL, MFSD6L,
ARSG, ACP6, GNG5, EBP, NDUFA7, AC145212.1, MIEN1, PHYHD1, SLC43A1, IFT27, DEAF1, SLC25A10, NOP10, SLC46A2, LRRC26, CKMT2, ECI2, SULT2B1, ZNF750, ASPSCR1, SUFU, FNDC10, RAB25, PCBD1, SYCE1L,
SQLE, SPOUT1, HOXB7, CST4, MIF, PPM1G, PINX1, HSF1, FDFT1, KYAT1, LPCAT3, VPS37B, ERP29, GNAS, RP11-717K11.2, HID1, MVK, XAB2, BCAP31, DTNB, CFAP100, NDUFC2-KCTD14, NMRAL1, EPHB3, SRP14,
KREMEN2, SVIP, KCNG1, ANO10, S100A11, RP3-454G6.2, CFAP77, ATP6V0B, ABRACL, ATP5F1E, KHDRBS3, LRWD1, PAX2, TCEA3, NDRG2, HINT1, SCGB1D4, GYS1, CUEDC1, OCEL1, SPAG4, MUC1, ZNF282, FRAT2, YDJC,
ATP6V1H, TRPT1, NAGLU, CKAP4, ANAPC15, TTC21A, TLE6, PKMYT1, CPTP, CDK2AP2, MTCO3P22, OXLD1, ERG28, FSTL3, HOXB5, HMGN3, YJU2B, TRAPPC6A, YIPF2, SAMD10, UPK1B, SPHK1, VAMP2, DYNLRB1, PPDPF,
ADK, SLC2A4RG, PRB3, SERPINA4, OFD1, PHB1, WDR13, CFAP119, SHARPIN, CNFN, EMC4, TMEM80, GSN, DNAJB13, CIB1, ODAD4, HEY2, ZNF579, DNAI2, PSMG3, BOLA2P1, MRPL41, PSENEN, KAZALD1, CAPS,
RAB4B, GPT2, ATAD3A, PTPA, ADAM15, MYL6B, ARHGAP8, NUDT14, BCAT2, GMPPB, UCK2, STXBP2, RAD9A, MAGED1, ASCC1, NAPSB, DDIT4, ELAC2, AARS2, HSF4, HDDC3, GCAT, CHMP2A, ATP5F1D, CCNO,
AJM1, CREB3L4, LRRC46, DHRS7B, CFAP276, CLN8, DLX6, TALDO1, SYNGR2, VPS4A, COPE, MOB2, TMEM268, TECR, EMC10, CCN3, THAP7, WDR25, CHPF, SERPINA5, HERPUD1, FARSB, EDF1, CORO1B, HOXB8,
AGBL5, AEN, BLOC1S1, ZFPL1, DECR2, ZBED3, VAMP8, UCP2, NLRP5, PPA1, C11orf98, NDUFV3, PFDN6, C20orf96, NFIC, MRPS17, TUBG1, NDUFS5, POP7, SPA17, SERF2, FKBP8, EME1, LENG9, PDF
